# NEUROOCULORENAL SYNDROME

Organism: Homo sapiens
Source: Rat Genome Database disease ontology annotations
Evidence codes: IAGP association of genotype and phenotype

This disease is an autosomal recessive developmental disorder with highly variable clinical manifestations involving multiple organ systems. Brain imaging usually shows structural midline defects, including dysgenesis of the corpus callosum and hindbrain.

Genes annotated directly (1):
- ROBO1 (roundabout guidance receptor 1): IAGP from OMIM; IAGP from ClinVar PMID:25741868

Identifier: DOID:9001814
Synonyms: NORS
Parent terms: is a kidney disease; is a Eye Manifestations
